microRNA set: mating
Species: Homo sapiens
Database: miEAA, miRPathDB GO Biological process mature

microRNAs (5):
- hsa-miR-22-3p
- hsa-miR-206
- hsa-miR-140-5p
- hsa-miR-153-3p
- hsa-miR-29b-3p
